sleeping sickness
Homo sapiens, Rat Genome Database disease ontology annotations

A trypanosomiasis that results from infection by Trypanosoma brucei and gambiense, which is transmitted by the bite of an infected tsetse fly (Glossina spp). The symptoms include fever, headache, joint pain, itching, confusion, sensory disturbances, poor coordination and sleep disturbances.

Identifier: DOID:10112
Synonyms: African sleeping sickness; African trypanosomiasis; human African trypanosomiasis; Nagana
Parent terms: is a trypanosomiasis
Evidence codes: ISO sequence orthology

Genes annotated directly (5):
- FOS (Fos proto-oncogene, AP-1 transcription factor subunit): ISO PMID:25595977
- HCRT (hypocretin neuropeptide precursor): ISO PMID:25595977
- NOS2 (nitric oxide synthase 2): ISO PMID:20169057
- PMCH (pro-melanin concentrating hormone): ISO PMID:25595977
- TSLP (thymic stromal lymphopoietin): susceptibility, ISO PMID:28769924
